# MGA (MAX dimerization protein MGA)

Organism: Homo sapiens
Source: ChEA3 tissue library, osteoblast
Content: genes co-expressed with the factor in samples of this tissue

Co-expressed genes (300):
BIRC6, RNF169, ZBED6, KDM5A, ZNF407, STXBP5, HERC1, TULP4, VPS13C, TMX2P1, ATG2B, UBR5, FNIP1, RICTOR, ZNF805, ERCC6L2, CEP350, RLIM, DSE, NBAS, HSPD1P11, AC000367.1, DYNC2H1, SMG1P1, SMG1P3,
TRPM7, HAPSTR1, VPS13D, KIAA0825, BRWD1, GDAP2, KLHL11, PTPN14, TMEM33, ZBTB20, MIB1, OR7E13P, USP9X, SLC4A7, CCDC7, HIPK3, SMG1P4, SETX, ANKRD36C, DENND4C, N4BP2, FRRS1, INSIG1, HECTD1, BLTP1,
ERBIN, HLA-DPB2, WDR7, ZNF652, TNRC6B, ZNF484, ZNF460, OR7E2P, CCDC171, KCNJ13, RP11-307N16.6, SNRPGP18, USP34, SLC16A7, SHPRH, STON2, ZBTB41, ILF2P1, TBL1XR1, ATL3, SLC30A7, VNN3P, RP11-484L7.2, KANSL1L, SLFN5,
RP11-410C4.2, RP11-176H8.1, HLA-Z, TAS2R9, PIKFYVE, RP4-777G9.1, POMK, ELOBP4, CSNK1A1, PHB1P2, ALMS1, HSBP1P1, AC092881.1, DNAJC13, RAB37, ARHGAP12, H4C4, GPR22, GAN, LRBA, RTL1, CTD-2008O4.1, DUTP7, SHOC1, RP11-666A8.11,
DSEL, RP11-277I20.2, MARK2P8, RBM15, ZZZ3, RP11-272L13.4, RPS16P5, ZNF236, RP11-124L9.1, RP11-5N19.3, SNX2P2, ACAP2, CHCHD4P5, FAM204CP, RP13-461N9.2, ANKRD44, PYGO1, KRT8P46, RPL18P10, H2AC20, INSR, RALGAPA1P1, H4C2, RP11-144O23.22, DNM1P47,
CATSPERT, USP24, AC005086.3, RP1-102G20.4, RP11-3K24.3, APOBEC4, DMXL2, NFU1P2, ZNF490, CTC-527H23.1, TRAPPC2P2, ZNF782, MED13, UHRF2P1, KMT2C, SLC39A9, RPL36AP48, CTB-159G17.4, RP11-81B10.2, PRDM5, SLC25A47P1, RP11-525G12.1, GPC6, BLID, TRAJ5,
UTRN, PCDHGB9P, AC016549.1, B3GAT1, ZYG11B, AC004945.1, RP11-532F6.2, IPO8P1, H4C5, SUMO2P14, PSMD10P1, MTRNR2L10, RP11-351O1.4, PRR13P1, AC074375.1, OMG, RP11-272L13.2, KLHL24, RP11-420B22.2, PELI2, VCPIP1, TMEM14EP, ZNF121, RIMBP3C, RP3-453I5.2,
RP11-201O14.1, ZNF221, TRIM17, RP11-397P13.6, RPS3AP42, GPATCH2, RPL9P16, AP000857.2, RP11-631M6.3, PCNAP1, H2AC21, POU2F1, AC007327.6, MAPK9, H2AC15, TCP11L2, TRPS1, PIAS2, RPL17P17, ZSCAN31, RP11-1264N5.1, USP32, SBNO1, TAS2R30, RP11-21M7.2,
KRT18P60, RP11-8L18.3, OR3D1P, RPS26P5, HMBOX1, AC083875.2, RP5-916O11.3, DMXL1, TAS2R13, PLCG2, ZNF845, KRT18P31, ZNF587B, ATM, ATAD2B, APLF, TDRD3, FRS2, BMS1P22, LARP4P, MTRNR2L1, INO80D, ADGB, RP11-613M10.8, RP11-453N18.1,
DYRK1A, DAOA, CSPG4P11, RP11-454F8.2, AP000769.1, SPATA31G1, COX6CP15, TIGD1, SPG11, BICC1, LRIG2, GCSAML, ECPAS, RO60, ZNF442, AL358113.1, NEK10, RC3H1, ARFGEF2, RSU1P3, RP11-768G7.1, RP11-170N16.2, BTBD18, RANBP2, CFL1P3,
PM20D1, GPR137C, H2AC4, EIF4E2P1, AC093084.1, FOXP1, KATNBL1P2, H2AC7, TOGARAM1, H1-5, SKIC3, ASAH2B, ZNF417, MYO9A, OR52D1, CCDC144CP, RASAL2, MTRNR2L13, TTC34, RP11-71C5.2, FAM151B, H4C6, MTRNR2L8, KRT8P44, PTEN,
PHF3, ZXDA, SMG1, RP11-687F6.4, SLCO4C1, H2BC3, RP11-157K17.5, IGHV2-5, DNAJC19P8, LRRC37A15P, EVI2A, TRAPPC8, MTMR4, H1-4, RP11-673D15.7, RP4-728D4.3, ZNF557, H4C16, RP11-43D4.2, ANKRD36, MTRNR2L12, ATMIN, KCND2, CTB-20D2.1, RP11-428G5.7
